Cell type: Gliogenic cells, Spinal cord
Species: Mus musculus
Database: singleCellBase
Subtypes: Gliogenic cell
Papers: Single cell transcriptomics reveals spatial and temporal dynamics of gene expression in the developing Mouse spinal cord
Tissue: Spinal cord

Markers, PMID 30846445 (1):
Fabp7
